PMC9928584-41556 2022 1059 MOESM3 ESM.xlsx-Table 8-Supplementary Table 8 ETV6-repressed Genes Defined By dTAG At 72 Hours ETV6
Homo sapiens, Enrichr library Rummagene transcription factors

Study: PMC9928584
Set type: gene sets mined from supplementary tables of open-access papers
Resource: https://rummagene.com/

Genes (834):
A4GALT AACS ABHD3 ACE ACLY ACSL3 ACTA2 ACTG2 ACTN1 ADAMTS1 ADAMTS3 ADAMTS4 ADAMTSL3 ADCY5 ADCY9 ADGRA1 ADGRA2 ADGRG7 ADPRS ADRB1 AGO1 AGPAT2 AGRN AHDC1 AHNAK
AHRR AHSG AJUBA AKAP12 AKR1B10 AKR1B15 ALCAM AMOT AMOTL2 ANGPTL2 ANKRD13B ANKRD24 ANKRD29 ANO8 ANPEP ANXA11 ANXA6 APC2 APCDD1 APLP1 APLP2 APOH ARFGAP1 ARHGAP23 ARHGAP31
ARHGDIB ARHGEF19 ARHGEF40 ARL8A ARMCX3 ARRB1 ARTN ARVCF ATAT1 ATF7IP ATOH8 ATOSB ATP13A2 ATP1B3 ATP2B1 ATP2B4 AUTS2 AVPR1A B3GNT5 B4GALNT4 BAG3 BASP1 BCAS1 BCHE BCL3
BCL6 BCL9L BGN BHLHE40 BIN1 BMP2 BNIP3 BOK BRI3 BSG BTBD17 BTG1 C1QL1 CABLES1 CABYR CACFD1 CACNA1A CACNA1H CACNB3 CALHM2 CAMKK2 CAPN2 CARD11 CARHSP1 CBLB
CBX2 CBX6 CCK CCNG2 CCNJ CCNJL CCT2 CD24 CD248 CD276 CD320 CD63 CDC42EP5 CDH11 CDH3 CDH7 CDK14 CDK18 CDKN2D CEMIP2 CHMP1A CHRM1 CHRNA4 CHST1 CHST8
CIB4 CKB CLCA2 CLDN1 CLEC11A CLIC4 CLIP2 CMBL CMPK2 CNIH2 CNN2 CNOT12 CNRIP1 CNTN6 COL1A1 COL1A2 COL4A1 COL5A1 COL6A1 COL6A3 COL9A3 COLEC12 COP1 COPB2 COPG1
CORO1A CPNE7 CRACD CREB3L2 CRELD2 CREM CRIM1 CRIP1 CRIP2 CRLF1 CSH1 CSH2 CSHL1 CSNK1G1 CSNK1G2 CSRNP3 CTIF CTNNA1 CTSK CTXN1 CUX1 CXCR4 CXXC5 CYB561 CYB5D2
CYP24A1 CYP51A1 CYYR1 DAB2IP DACT3 DAPK1 DBN1 DCHS1 DDAH2 DDHD2 DDIT4 DGKG DHCR24 DHCR7 DHTKD1 DIPK1B DLG5 DLGAP4 DLL4 DLX3 DMWD DNAAF3 DNAJB11 DNAJB5 DNAJB9
DNER DNMT3A DOK4 DPEP1 DPYSL4 DRD1 DUSP26 DUSP6 DYNC1LI2 DYRK1B EBP EDIL3 EDNRA EFNA1 EFNA2 EFNA4 EFNB3 EGFL7 EHD1 EHMT2 EIF4E3 ELAVL3 EMILIN1 ENG EPB41L2
EPHA2 EPHB3 EPHB4 ERF ERN1 ESYT1 ETNK2 ETV5 EVA1B F2R F3 FAM107B FAM110D FAM167A FAM171A2 FAM222A FAM89B FAS FASN FBLIM1 FBN2 FBXL19 FCHSD2 FEV FGFR1
FKBP9 FLRT2 FLT4 FN1 FNBP1L FNDC5 FOXJ1 FOXK1 FRK FSCN1 FUCA1 FXR1 FYN FZD2 FZD8 GABRA4 GALNS GALNT14 GALNT7 GCH1 GDNF GFRA2 GH1 GH2 GJA3
GLCE GLI1 GLIS2 GMIP GNA12 GNAI2 GNB2 GNB4 GNG11 GOLGA7B GOLT1B GPC2 GPC6 GPD2 GPR137B GPR17 GPSM1 GPSM3 GRIK2 GRIK3 GRIN2A GRIN2D GRINA GUK1 H1-10
HAP1 HAPLN1 HMGB3 HMGCS1 HOMER1 HOMER3 HR HS3ST2 HSPG2 HYOU1 IDH1 IDH2 IER2 IFI44 IFI44L IFT122 IGFBP4 INO80C INPP4B INPP5F INPPL1 INSIG1 INSR IPO13 IQCE
IQSEC2 IRS2 IRX3 ISYNA1 ITGA5 ITGAM ITGB1 ITPKB JPH4 JUND JUP KALRN KANK2 KAZALD1 KCND1 KCNE3 KCNE4 KCNH3 KCNK3 KCTD10 KCTD13 KCTD15 KCTD21 KDELR1 KDM2B
KDM5B KDM6B KIAA1671 KIF3C KIF7 KIFAP3 KLF10 KLF2 KLF6 KLHL13 KLHL14 KRT18 KRT8 KRT9 KSR1 L1CAM LAMA3 LAMA5 LAMB1 LAMC1 LASP1 LDB1 LDLR LEF1 LFNG
LGR4 LHFPL2 LHX1 LHX5 LHX9 LIG3 LIMCH1 LIMD2 LIMS2 LMF1 LMO4 LMOD1 LMTK3 LNPEP LPAR1 LRCH4 LRFN5 LRP3 LRP8 LRRC4B LRRC56 LRRC8A LSM10 LSS LTBP3
LY6E LZTS2 MAFA MAN2A2 MAP3K5 MAP4K4 MAP7D1 MAP7D2 MAPK15 MAPT MARCKS MARCKSL1 MARK4 MAST3 MBD3L2 MBD3L2B MBD3L3 MBD3L4 MBD3L5 MBD4 MBOAT2 MDFI MDK MEGF11 MEGF9
MEIS3 MEIS3P1 MEIS3P2 MEX3A MEX3B MEX3D MFGE8 MFSD6 MIB1 MICAL1 MIDN MKNK2 MLC1 MLLT11 MMP14 MMP25 MNMIP1 MOB1B MOB3B MOXD1 MRC2 MRI1 MSI1 MSMO1 MSRB2
MTCL2 MTMR9 MVD MVK MXD4 MYADM MYB MYBL1 MYCN MYOF NACAD NANOS3 NARF NCKAP5L NDFIP2 NDUFS2 NECTIN2 NELL2 NEU1 NFIX NHERF2 NHSL3 NIBAN2 NKAIN1 NKAIN4
NKIRAS2 NKX6-1 NOL4L NOS1 NOSIP NPTXR NPY1R NR2F2 NR4A2 NRBP1 NREP NRN1 NRP1 NSG1 NSMF NT5E NXN NXPH4 NYNRIN OAF OLFM2 OLFML3 OSTC P4HA1 PADI2
PALM PALM3 PARP14 PARVA PCDH17 PCDH20 PCDH7 PCDH8 PCDHB5 PCDHGC3 PCGF3 PCOLCE PCSK2 PCSK9 PDE1B PDE4DIP PDGFA PDGFC PDIA5 PDLIM7 PDZD4 PHETA1 PHTF1 PIK3CD PIK3R2
PIK3R3 PINK1 PISD PITPNC1 PITPNM1 PITRM1 PKD1 PKHD1 PLBD2 PLCG1 PLEKHH3 PLEKHO1 PLOD3 PLPP5 PLPPR3 PLXDC2 PLXNA3 PLXNB1 PLXNB2 PLXNB3 PLXND1 PNMA1 POC1B PODXL PORCN
PPFIA2 PPM1F PPP1R14B PPP1R16A PPP1R18 PPP1R3B PPP1R9B PRDM11 PRKACA PRKCB PRKX PRKY PRL PROS1 PRR29 PRR5 PRRC1 PRTG PSEN2 PTEN PTGER4 PTK2 PTMS PTP4A3 PTPN5
PTPRF PTPRK PTTG1IP PXDN RAB11FIP4 RAB15 RAB31 RAB36 RAB6A RAB6C RAB6D RALGPS2 RARG RASAL2 RASIP1 RASL12 RASSF2 RBFOX3 RBM38 RC3H2 RCAN3 RCC2 RCOR2 RET RFLNB
RGS10 RHBDF2 RHCG RHOBTB3 RIMS4 RND3 RNF122 RNF130 RNF144A RNF216 RNF44 RNPEP ROCK2 ROGDI ROPN1L RSRP1 RTL6 RTL8A RTL8B RTL8C RTN4R RTN4RL2 RUBCNL RUNX3 RXRA
RXYLT1 RYBP RYR1 S1PR2 SAA1 SAA2 SAMD14 SAP30 SARM1 SCARF2 SCD SCN4A SDK1 SDS SEC16B SEC22A SEC61A1 SELENBP1 SEMA3C SEMA3D SEMA3F SEMA5B SEMA6A SEMA6C SERINC5
SERPINH1 SERPINI1 SERTAD2 SERTAD4 SEZ6L SGSM3 SH3BP1 SH3BP2 SH3GL3 SH3KBP1 SH3PXD2A SH3PXD2B SHANK3 SHC1 SHISA4 SHISA6 SHISAL1 SIAH2 SIDT2 SIGLEC15 SIRPA SKI SLC12A2 SLC12A9 SLC17A7
SLC1A4 SLC1A5 SLC24A4 SLC25A29 SLC27A1 SLC29A4 SLC2A13 SLC35C1 SLC35F2 SLC35F6 SLC43A1 SLC44A2 SLC49A4 SLC4A4 SLC6A9 SLC75A1 SLC9D1 SLITRK3 SMAD2 SMAD7 SMAGP SMO SMOX SMPDL3B SMURF1
SNTA1 SNX14 SNX33 SOAT2 SOX11 SOX13 SOX18 SOX4 SP9 SPARC SPATA2L SPATA33 SPINT1 SPTBN2 SQLE SQSTM1 SRCAP SRPK2 SSBP3 SSBP4 SSR2 SSR4 ST3GAL1 ST6GAL1 STING1
STK40 STMN3 STUM STXBP4 SUFU SUN2 SV2B SYNE1 SYNE2 SYNGR1 SYT1 SYT5 TAFA2 TAMALIN TARS3 TBCCD1 TCF3 TDG TDRD3 TEAD2 TECR TEKT2 TENT5A TESK1 TEX2
TFAP2A TFAP2B TG THBS3 THY1 TIA1 TIMP2 TM9SF2 TMC6 TMEM132A TMEM132B TMEM150A TMEM200A TMEM47 TMEM63B TNC TNIP2 TNK2 TNKS TNNI3 TNNT1 TOMM40L TOX2 TP53INP2 TPST1
TPTE TPTE2 TRAF4 TRIB1 TRIM2 TRIM36 TSC22D3 TSHZ3 TSKU TSPAN11 TSPAN13 TSPEAR TTYH3 TUBA1A TUBB2B TUBB3 TUBB4A TWIST1 UBE2Q2 UBE2R2 UBTD1 UGDH ULK1 UNC13A UNC13B
UNC45A USP22 USP3 UST VASN VAV1 VEGFA VGF VKORC1 VPS33B WDFY3 WDR47 WHRN WIPI1 WNT10A YPEL5 YWHAH ZBED4 ZBTB46 ZBTB7C ZC3HAV1 ZCCHC24 ZDHHC3 ZDHHC9 ZFAND5
ZFTA ZIC2 ZMIZ1 ZMYM3 ZNF260 ZNF326 ZNF423 ZNF436 ZNF566
